Organism: Danio rerio
Source: Gene Ontology annotations
Aspect: biological process
Evidence codes: IDA direct assay; IMP mutant phenotype

Genes annotated directly (2):
- nrf1 (nuclear respiratory factor 1): acts upstream of or within, IDA PMID:16990399
- tmem39a (transmembrane protein 39A): acts upstream of or within, IMP PMID:36232766

GO term: cellular response to cold
Any process that results in a change in state or activity of a cell (in terms of movement, secretion, enzyme production, gene expression, etc.) as a result of a cold stimulus, a temperature stimulus below the optimal temperature for that organism.
Identifier: GO:0070417
Synonyms: cellular response to cold stress
Parent terms: is a response to cold; is a cellular response to stress
